Phenotype: mastication
Species: Danio rerio
Database: ZFIN single-gene phenotypes, by affected structure or process
Description: The process of biting and mashing food with the teeth prior to swallowing.
Identifier: GO:0071626
Synonyms: chewing
Parent terms: is a digestive system process
Aspect: biological process

Genes whose perturbation gives this phenotype (1):
- pax3b (paired box 3b): (decreased process quality) WT + MO1-pax3b ZDB-PUB-130709-61
